# regulation of copper ion transmembrane transport

Organism: Mus musculus
Source: Gene Ontology annotations
Aspect: biological process
Evidence codes: IBA biological aspect of ancestor; IMP mutant phenotype

Any process that modulates the frequency, rate or extent of copper ion transmembrane transport.

Genes annotated directly (1):
- Slc31a2 (solute carrier family 31, member 2): acts upstream of or within, IMP (occurs in endosome) PMID:24167251 | involved in, IBA

Identifier: GO:1902311
Synonyms: regulation of copper cation transmembrane transport; regulation of copper ion membrane transport
Parent terms: is a regulation of metal ion transport; is a regulation of monoatomic cation transmembrane transport
Regulates: regulates copper ion transmembrane transport
